Gene list: Oligohydramnios
Species: Homo sapiens
Database: Harmonizome dataset DISEASES Text-mining Gene-Disease Association Evidence Scores 2025
Description: A placenta disease that is characterized by a deficiency of amniotic fluid sometimes resulting in an embryonic defect through adherence between embryo and amnion. (Human Disease Ontology, DOID_12215)
Set type: disease
Association: gene-disease associations from automated text-mining of biomedical literature
Measurement: association by text-mining

Genes (239):
PKHD1, OXT, PAPPA, ACE, AFP, REN, PGF, AQP8, AGT, AQP3, FREM2, FGR, AQP9, FRAS1, PAX2, TMEM67, AGTR1, NPHP3, HNF1B, PKD1, DZIP1L, NPHP1, TBX4, ALB, CRP,
AQP7, INS, PKD2, F2, GPT, EYA1, CC2D2A, INVS, FLT1, PAPPA2, B2M, DNAJB11, IL6, NEK8, MKS1, ALG8, AQP1, TMEM70, GANAB, F3, TMEM216, IGFBP1, EDN1, CSH1, SSB,
CSH2, AQP11, AVPR2, NPHP4, FREM1, COQ9, CEP290, TCTN2, AVP, B9D1, NEK9, GPHRB, ENG, UMOD, TMEM231, GDF5, CHRNG, MTHFR, SMAD9, ITGA8, TMEM11, AHI1, AGTR2, PTGFR, ERBB2,
GREB1L, EPO, TALDO1, NDUFAF4, RBM10, LGALS13, MMP8, SRD5A3, SALL1, FOXRED1, PDE5A, CYP26A1, IL1B, ETFDH, TRIM21, EDNRB, CPLANE1, RPGRIP1L, UQCC3, ACTG2, DYNC2H1, TNF, EIF2B5, AMH, POMC,
UQCC1, CFTR, IGF1, FOXF1, VPS33B, ETFB, TGFB1, SERPINC1, TTC21B, NDUFAF6, TTN, ACE2, BCS1L, FN1, TTC19, CHD1L, TXNDC15, BBS1, FLNA, COQ2, TMEM107, UQCC2, MNX1, OFD1, SIX2,
GPHRA, NOS3, NDUFAF5, BBS2, PITX1, ABCA12, NPPB, WDR35, IQCB1, FARSB, CXCL8, GPT2, WT1, SIX5, ACP6, FMO5, ECEL1, LYRM7, TBC1D3H, WDR19, FGF10, APOH, KIF3A, SFTPB, SNX24,
TPM2, ESPN, PRL, BBS10, CDKN1C, ETFA, HSD11B2, OXTR, ELN, BNC2, GDNF, AQP2, ROBO2, NBPF14, SOX9, CCNQ, TRIM8, IL10, TBX1, SHH, WDR73, PRKD1, KIAA0586, TBX6, LRIG2,
FBN1, UPK3A, EXOC3L2, NPHS1, DUT-AS1, SIX1, BMP7, EIF2B3, WNT9B, COQ4, NBPF20, PMM2, SMN2, XPNPEP3, EIF2B1, SMARCAL1, GJA8, BMP4, ARL13B, MRPS34, IGF2, CEP55, SPOCK2, ABCA3, PRKCSH,
SMN1, NDUFAF2, MYH8, NKX2-1, DNAH8, EGF, CHRM3, NIPBL, EDNRA, NDUFAF1, MAF, EFEMP2, ATPAF2, ARRB1, NPPA, SERPINE1, TBX18, ACR, DOLK, DHCR7, C19orf33, PTGS2, COL4A4, ARSL, SEC63,
BSX, C18orf63, SLC12A3, ZSWIM2, EGFR, OSGEP, ALDH7A1, CUL7, PREPL, FARSA, SDCCAG8, CRH, FGF20, MIP
